# pex6

Organism: Homo sapiens
Source: Harmonizome dataset GeneRIF Biological Term Annotations
Set type: biological term
Association: gene-biological term associations from literature-supported statements describing functions of genes
Measurement: association by literature curation

peroxisomal biogenesis factor 6. This gene encodes a member of the AAA (ATPases associated with diverse cellular activities) family of ATPases. This member is a predominantly cytoplasmic protein, which plays a direct role in peroxisomal protein import and is required for PTS1 (peroxisomal targeting signal 1, a C-terminal tripeptide of the sequence ser-lys-leu) receptor activity. Mutations in this gene cause peroxisome biogenesis disorders of complementation group 4 and complementation group 6. [provided by RefSeq, Oct 2008] (NCBI Entrez Gene Database, 5190)

Genes (3):
EIF5A H4C1 PEX6
